Organism: Gallus gallus
Source: Gene Ontology annotations
Aspect: cellular component
Evidence codes: IBA biological aspect of ancestor; IEA electronic annotation; ISS sequence or structural similarity

Genes annotated directly (9):
- FURIN (furin, paired basic amino acid cleaving enzyme): is active in, IBA; IEA | located in, IEA
- SLC39A9 (solute carrier family 39 member 9): located in, IEA; ISS
- KLHL20 (kelch like family member 20): is active in, IBA | located in, ISS
- ELAPOR1 (endosome-lysosome associated apoptosis and autophagy regulator 1): colocalizes with, IBA; IEA
- GOLGA1 (golgin A1): part of, IEA
- ATP7B (ATPase copper transporting beta): colocalizes with, IEA | is active in, IBA | located in, IEA
- ARL1 (ADP ribosylation factor like GTPase 1): located in, ISS
- RAB10 (RAB10, member RAS oncogene family): located in, ISS
- TMEM230 (transmembrane protein 230): located in, ISS; IEA

Genes annotated directly: is active in, IBA (36):
- TJAP1 (tight junction associated protein 1)
- AP1B1 (adaptor related protein complex 1 beta 1 subunit)
- PHAF1 (phagosome assembly factor 1)
- ATP8B2 (ATPase phospholipid transporting 8B2)
- CCDC186 (coiled-coil domain containing 186)
- SYS1 (SYS1, golgi trafficking protein)
- ATP8A2 (ATPase phospholipid transporting 8A2)
- AP2B1 (adaptor related protein complex 2 beta 1 subunit)
- PCSK5 (proprotein convertase subtilisin/kexin type 5)
- TGOLN2
- DOPEY2 (dopey family member 2)
- M6PR (mannose-6-phosphate receptor, cation dependent)
- YIPF7 (Yip1 domain family member 7)
- ARL5B (ADP ribosylation factor like GTPase 5B)
- ARL5A (ADP ribosylation factor like GTPase 5A)
- ATP8B4 (ATPase phospholipid transporting 8B4 (putative))
- ATP8A1 (ATPase phospholipid transporting 8A1)
- AP3M1 (adaptor related protein complex 3 mu 1 subunit)
- PI4K2B (phosphatidylinositol 4-kinase type 2 beta)
- ARFGEF1 (ADP ribosylation factor guanine nucleotide exchange factor 1)
- AP1M1 (adaptor related protein complex 1 mu 1 subunit)
- CLVS2 (clavesin 2)
- ARFGEF2 (ADP ribosylation factor guanine nucleotide exchange factor 2)
- AP3B2 (adaptor related protein complex 3 beta 2 subunit)
- ATP8B1 (ATPase phospholipid transporting 8B1)
- ATP8B3 (ATPase phospholipid transporting 8B3)
- YIPF5 (Yip1 domain family member 5)
- AP3M2 (adaptor related protein complex 3 mu 2 subunit)
- GOLPH3 (golgi phosphoprotein 3)
- PI4K2A (phosphatidylinositol 4-kinase type 2 alpha)
- CHST6 (carbohydrate sulfotransferase 6)
- YIPF4 (Yip1 domain family member 4)
- CLVS1 (clavesin 1)
- GOLPH3L (golgi phosphoprotein 3 like)
- PCSK7 (proprotein convertase subtilisin/kexin type 7)
- BACE2 (beta-secretase 2)

Genes annotated directly: is active in, IBA | located in, IEA (30):
DENND5A, MARCHF4, ATP7A, GSAP, BACE1, VAMP4, GGA3, AP4M1, GGA2, ATP9A, GGA1, FAM91A1, CHST2, AP4B1, SLC24A5, YIPF6, MLANA, IGF2R, CCDC91, ATP9B, RAB7L1, C17orf75, RAB30, PHETA2, GCC2,
RELCH, TBC1D23, PHETA1, RAB32, BIRC6

Genes annotated directly: located in, IEA (54):
AP1G1, ATG9A, ATP2C1, B4GALT5, BECN1, BICD1, CA4, CDH1, CHAC1, CHID1, CLTB, CLTCL1, CNST, CORO7, FER1L6, FUT4, FUT7, GBF1, GCNT1, GH, GORAB, GPER1, INPP5K, KIAA0319L, LRRK2,
NBEA, NMNAT2, OCRL, OPTN, OSBP, OSBPL10, OSBPL11, OSBPL9, OTOF, PIH1D3, PIK3C2A, POSTN, PRKD1, RAB11A, RAB14, RAB21, RAB38, RAC1, RBFOX1, SNAP25, SORL1, STX10, STX16, STX8, SYT11,
TGFBI, VPS54, WDR11, WLS

Genes annotated directly: is active in, IEA (4):
SLC35B2, SLC35B3, TPST2, PARP12

Further genes annotated to more specific terms (31):
- AFTPH (aftiphilin)
- ARF1 (ADP ribosylation factor 1)
- ARFIP1 (ADP ribosylation factor interacting protein 1)
- ARFIP2 (ADP ribosylation factor interacting protein 2)
- ASAP1 (ArfGAP with SH3 domain, ankyrin repeat and PH domain 1)
- ATP2C2 (ATPase secretory pathway Ca2+ transporting 2)
- CABP7 (calcium binding protein 7)
- CALN1 (calneuron 1)
- CD2AP (CD2 associated protein)
- CERK (ceramide kinase)
- CLBA1 (clathrin binding box of aftiphilin containing 1)
- IMPAD1 (inositol monophosphatase domain containing 1)
- LGR5 (leucine rich repeat containing G protein-coupled receptor 5)
- MMP24 (matrix metallopeptidase 24)
- MYO1B (myosin IB)
- NDST1 (N-deacetylase and N-sulfotransferase 1)
- PI4KB (phosphatidylinositol 4-kinase beta)
- PICK1 (protein interacting with PRKCA 1)
- PLD4 (phospholipase D family member 4)
- RAB11FIP3 (RAB11 family interacting protein 3)
- RAB31 (RAB31, member RAS oncogene family)
- SCAMP3 (secretory carrier membrane protein 3)
- SCAMP4 (secretory carrier membrane protein 4)
- SLC30A5 (solute carrier family 30 member 5)
- SLC30A6 (solute carrier family 30 member 6)
- SLC9A8 (solute carrier family 9 member A8)
- STX11 (syntaxin 11)
- TEPSIN (TEPSIN adaptor related protein complex 4 accessory)
- TMEM165 (transmembrane protein 165)
- TMEM173 (transmembrane protein 173)
- TMEM79 (transmembrane protein 79)

GO term: trans-Golgi network
The network of interconnected tubular and cisternal structures located within the Golgi apparatus on the side distal to the endoplasmic reticulum, from which secretory vesicles emerge. The trans-Golgi network is important in the later stages of protein secretion where it is thought to play a key role in the sorting and targeting of secreted proteins to the correct destination.
Identifier: GO:0005802
Synonyms: TGN; trans Golgi network
Parent terms: is a Golgi apparatus subcompartment
Child terms with annotated genes: trans-Golgi network membrane (36)
